Disease: retinal disease
Species: Mus musculus
Database: Rat Genome Database disease ontology annotations
Description: An eye disease that is located in the retina.
Identifier: DOID:5679
Synonyms: retinal diseases; RETINAL DISORDER; RETINAL DISORDERS
Parent terms: is a eye disease
Child terms with annotated genes: bradyopsia (2); Aland Island eye disease (1); bestrophinopathy (2); Bietti crystalline corneoretinal dystrophy (3); cone dystrophy (11); foveal hypoplasia 1 (1); foveal hypoplasia 2 (1); retinal dystrophy with leukodystrophy (1); retinal arterial tortuosity (2); retinal vasculopathy with cerebral leukodystrophy (2); distal arthrogryposis type 5 (1); familial benign fleck retina (1); fundus albipunctatus (6); hypertensive retinopathy (2); retinopathy of prematurity (60); angioid streaks (1); Leber congenital amaurosis (82); retinal vascular disease (209); retinitis (28); retinal detachment (46); retinal edema (16); retinal degeneration (573); night blindness (34); Retinal Hemorrhage (3); Retina Reperfusion Injury (42); Roifman Syndrome (1); Central Serous Chorioretinopathy (1); Vitreoretinopathy with Phalangeal Epiphyseal Dysplasia (1); Microcephaly and Chorioretinopathy (4); Retinal Neoplasms (22); Retinal Dysplasia (4); Retinal Neovascularization (16); Sickle Cell Retinopathy (1); neovascular inflammatory vitreoretinopathy (16)
Further genes annotated only to more specific terms: 734
Evidence codes: EXP inferred from experiment; IAGP association of genotype and phenotype; IMP mutant phenotype; ISO sequence orthology

Genes annotated directly (114):
- Cdhr1 (cadherin-related family member 1): ISO from ClinVar PMID:17576681
- Afg3l2 (AFG3-like AAA ATPase 2): ISO from ClinVar PMID:26467025
- Vim (vimentin): ISO from CTD PMID:23075401
- Cnga3 (cyclic nucleotide gated channel alpha 3): ISO from ClinVar PMID:14757870
- Adamts18 (ADAM metallopeptidase with thrombospondin type 1 motif 18): ISO from ClinVar PMID:23818446
- Cat (catalase): treatment, ISO PMID:17514533
- Ifna2 (interferon alpha 2): ISO from CTD PMID:12578794
- Mttp (microsomal triglyceride transfer protein): ISO from ClinVar PMID:18027103
- Abca4 (ATP-binding cassette, sub-family A member 4): ISO from ClinVar PMID:10090887
- Rpgrip1 (retinitis pigmentosa GTPase regulator interacting protein 1): ISO from ClinVar PMID:11528500
- Ppt1 (palmitoyl-protein thioesterase 1): ISO from ClinVar PMID:10191107
- Rp1 (retinitis pigmentosa 1 (human)): ISO from ClinVar PMID:11095597
- Cngb1 (cyclic nucleotide gated channel beta 1): ISO from ClinVar PMID:15557452
- Abat (4-aminobutyrate aminotransferase): IMP PMID:18412635
- Iqcb1 (IQ calmodulin-binding motif containing 1): ISO from ClinVar PMID:15723066
- Vmn2r17 (vomeronasal 2, receptor 17): ISO from ClinVar PMID:18836446
- Gucy2e (guanylate cyclase 2e): ISO from ClinVar PMID:10951519
- Abcc6 (ATP-binding cassette, sub-family C member 6): ISO from ClinVar PMID:12673275
- Col18a1 (collagen, type XVIII, alpha 1): ISO from ClinVar PMID:12415512
- Ap5z1 (adaptor-related protein complex 5, zeta 1 subunit): ISO from ClinVar PMID:20613862
- Sirt1 (sirtuin 1): ISO from CTD PMID:23217256
- Map2k3 (mitogen-activated protein kinase kinase 3): treatment, ISO PMID:16805832
- Grk1 (G protein-coupled receptor kinase 1): ISO PMID:10549637; ISO from ClinVar PMID:25741868
- Ttpa (tocopherol (alpha) transfer protein): ISO from CTD PMID:11752462
- Nbas (neuroblastoma amplified sequence): ISO from ClinVar PMID:26073778
- Dync2h1 (dynein cytoplasmic 2 heavy chain 1): ISO from ClinVar PMID:25741868
- Tspan12 (tetraspanin 12): ISO from ClinVar PMID:26244290
- Ercc8 (excision repaiross-complementing rodent repair deficiency, complementation group 8): IMP PMID:17145777
- Snrnp200 (small nuclear ribonucleoprotein 200 (U5)): ISO from ClinVar PMID:24938718
- Ahi1 (Abelson helper integration site 1): ISO from ClinVar PMID:15322546
- Wdr19 (WD repeat domain 19): ISO from ClinVar PMID:22019273
- Cfap410 (cilia and flagella associated protein 410): ISO from ClinVar PMID:25741868
- Mpdz (multiple PDZ domain crumbs cell polarity complex component): ISO from ClinVar PMID:23240096
- Col9a1 (collagen, type IX, alpha 1): ISO from CTD PMID:16909383
- Cdh3 (cadherin 3): ISO from ClinVar PMID:12445216
- Cyp4v3 (cytochrome P450, family 4, subfamily v, polypeptide 3): ISO from ClinVar PMID:16179904
- Prpf8 (pre-mRNA processing factor 8): ISO from ClinVar PMID:11468273
- Wdpcp (WD repeat containing planar cell polarity effector): ISO from ClinVar PMID:17576681
- Sag (S-antigen, retina and pineal gland (arrestin)): ISO from ClinVar PMID:15234147
- Hgsnat (heparan-alpha-glucosaminide N-acetyltransferase): ISO from ClinVar PMID:17033958
- Icam1 (intercellular adhesion molecule 1): ISO from CTD PMID:19324842
- Mvk (mevalonate kinase): ISO from ClinVar PMID:16835861
- Serpina3k (serine (or cysteine) peptidase inhibitor, clade A, member 3K): EXP from CTD PMID:19324842
- Impdh1 (inosine monophosphate dehydrogenase 1): ISO from ClinVar PMID:11875050
- Cacna2d4 (calcium channel, voltage-dependent, alpha 2/delta subunit 4): ISO from ClinVar PMID:17033974
- Gfap (glial fibrillary acidic protein): ISO PMID:18836575
- Apoe (apolipoprotein E): susceptibility, ISO PMID:17562993
- Atf6 (activating transcription factor 6): ISO from ClinVar PMID:25741868
- Tnf (tumor necrosis factor): ISO from CTD PMID:19324842
- Mmp9 (matrix metallopeptidase 9): ISO from CTD PMID:23075401
- Srd5a3 (steroid 5 alpha-reductase 3): ISO from ClinVar PMID:20637498
- Ocln (occludin): ISO from CTD PMID:19324842
- Efemp1 (epidermal growth factor-containing fibulin-like extracellular matrix protein 1): ISO from ClinVar PMID:10369267
- Coq8b (coenzyme Q8B): ISO from ClinVar PMID:25741868
- Crb1 (crumbs family member 1, photoreceptor morphogenesis associated): ISO from ClinVar PMID:15623792
- Pkd2 (polycystin 2, transient receptor potential cation channel): ISO from CTD PMID:25013951
- Cep290 (centrosomal protein 290): ISO from ClinVar PMID:16199547
- Epas1 (endothelial PAS domain protein 1): IMP PMID:14608355
- Atxn1 (ataxin 1): ISO from CTD PMID:28182653
- Aqp4 (aquaporin 4): ISO PMID:18836575
- Mmachc (methylmalonic aciduria cblC type, with homocystinuria): ISO from ClinVar PMID:16311595
- Adgrv1 (adhesion G protein-coupled receptor V1): ISO from ClinVar PMID:19357117
- Hmox1 (heme oxygenase 1): ISO from CTD PMID:23075401
- Mir182 (microRNA 182): ISO from CTD PMID:27208084
- Cerkl (ceramide kinase-like): ISO from ClinVar PMID:14681825
- Mertk (MER proto-oncogene tyrosine kinase): ISO from ClinVar PMID:28492532
- Ctsd (cathepsin D): ISO from ClinVar PMID:16670177
- Nos2 (nitric oxide synthase 2, inducible): ISO from CTD PMID:23075401
- Ctc1 (CTS telomere maintenance complex component 1): ISO from ClinVar PMID:22267198
- Rp1l1 (retinitis pigmentosa 1 homolog like 1): ISO from ClinVar PMID:16199547
- Mthfr (methylenetetrahydrofolate reductase): IMP PMID:20532821
- Sdccag8 (serologically defined colon cancer antigen 8): ISO from CTD PMID:20835237
- Usp45 (ubiquitin specific petidase 45): ISO from ClinVar PMID:25741868
- Mir96 (microRNA 96): ISO from CTD PMID:27208084
- Il10 (interleukin 10): ISO PMID:21273540 | treatment, IMP PMID:23720065
- Vegfa (vascular endothelial growth factor A): ISO from CTD PMID:19324842
- Ptprc (protein tyrosine phosphatase receptor type C): ISO from CTD PMID:19324842
- Thy1 (thymus cell antigen 1, theta): ISO PMID:18836575; ISO from CTD PMID:23075401
- Fzd4 (frizzled class receptor 4): ISO from ClinVar; ISO from CTD PMID:17103440
- Vsx1 (visual system homeobox 1): ISO from CTD PMID:15051220
- Rpgr (retinitis pigmentosa GTPase regulator): ISO from ClinVar PMID:10480356
- Pex7 (peroxisomal biogenesis factor 7): ISO from ClinVar PMID:12325024
- Kcnv2 (potassium channel, subfamily V, member 2): ISO from ClinVar PMID:16909397
- Ssbp1 (single-stranded DNA binding protein 1): ISO from ClinVar PMID:25741868
- Cdh23 (cadherin related 23 (otocadherin)): IAGP PMID:14609561; ISO from ClinVar PMID:11138009
- Nr2e3 (nuclear receptor subfamily 2, group E, member 3): ISO from ClinVar PMID:17564971
- Prpf31 (pre-mRNA processing factor 31): ISO from ClinVar PMID:28492532
- Rp2 (retinitis pigmentosa 2 homolog): ISO from ClinVar PMID:10862093
- Ush2a (usherin): ISO from ClinVar PMID:10729113
- Mir183 (microRNA 183): ISO from CTD PMID:27208084
- Rlbp1 (retinaldehyde binding protein 1): ISO from ClinVar PMID:10102299
- Pygm (muscle glycogen phosphorylase): ISO from ClinVar PMID:10918252
- Clrn1 (clarin 1): ISO from ClinVar PMID:22135276
- Lca5 (Leber congenital amaurosis 5 (human)): ISO from ClinVar PMID:23946133
- Chat (choline O-acetyltransferase): ISO from CTD PMID:23075401
- Phyh (phytanoyl-CoA hydroxylase): ISO from ClinVar PMID:10767344
- Tpp1 (tripeptidyl peptidase I): ISO from ClinVar PMID:10330339
- Nmnat1 (nicotinamide nucleotide adenylyltransferase 1): ISO from ClinVar PMID:22842229
- Pdgfb (platelet derived growth factor subunit B): ISO from CTD PMID:11840346
- Pcare (photoreceptor cilium actin regulator): ISO from ClinVar PMID:20398886
- Best1 (bestrophin 1): ISO from ClinVar PMID:21273940
- Gpr143 (G protein-coupled receptor 143): ISO from ClinVar PMID:15965158
- Cln6 (ceroid-lipofuscinosis, neuronal 6): ISO from ClinVar PMID:19135028
- Uchl1 (ubiquitin carboxy-terminal hydrolase L1): ISO PMID:18836575
- Prom1 (prominin 1): ISO from ClinVar PMID:10205271
- Bbs5 (Bardet-Biedl syndrome 5): ISO from ClinVar PMID:28492532
- Gpr179 (G protein-coupled receptor 179): ISO from ClinVar PMID:28492532
- Tyr (tyrosinase): ISO from ClinVar PMID:10987646
- Prph2 (peripherin 2): ISO from ClinVar PMID:11934323; ISO PMID:8320859
- Aire (autoimmune regulator): ISO from ClinVar PMID:10677297
- Ift140 (intraflagellar transport 140): ISO from ClinVar PMID:17576681
- Mtnr1a (melatonin receptor 1A): ISO from CTD PMID:21915336
- Rho (rhodopsin): ISO from ClinVar PMID:11139241
- Casp3 (caspase 3): ISO PMID:18836575

Genes annotated directly: ISO from ClinVar (12):
Acbd5 Bbs9 Cacna1f Cngb3 Dram2 Ift172 Ift74 Impg2 Lama1 Lrp5 Nyx Vps13b
